GO term: GDP-dissociation inhibitor activity
Species: Nakaseomyces glabratus CBS 138
Database: Gene Ontology annotations
Description: Prevents the dissociation of GDP from a GTPase, thereby preventing GTP from binding.
Identifier: GO:0005092
Synonyms: GDI
Parent terms: is a GTPase regulator activity
Aspect: molecular function
Evidence codes: IEA electronic annotation

Genes annotated directly (2):
- GDI1 (Gdi1p): enables, IEA
- CAGL0J07260g: enables, IEA
